Singleton-Merten dysplasia
Homo sapiens, GenCC gene-disease validity submissions

Identifier: MONDO:0008429

Genes (2):
- RIGI (RNA sensor RIG-I): supportive (autosomal dominant, Orphanet) PMID:25620203
- IFIH1 (interferon induced with helicase C domain 1): supportive (autosomal dominant, Orphanet) PMID:25620204
